Organism: Homo sapiens
Source: Enrichr library Rummagene signatures
Set type: gene sets mined from supplementary tables of open-access papers
Resource: https://rummagene.com/

Labelled down (10):
CAMKK2 DNAJC1 HEBP1 HERPUD1 NACA RNF141 TM9SF3 TNIP2 UFL1 UFM1

Gene set: PMC8438179-DataSheet2.xlsx-JQ1 Down NeuroCoV Vs IIH monoMe-Unnamed 1
Study: PMC8438179
